Organism: Mus musculus
Source: MSigDB 2026.2.Mm, GO molecular function

Members (8):
Kcnk10 Kcnk2 Kcnk4 Piezo1 Piezo2 Tmem150c Tmem63b Trpv4

Gene list: GOMF_MECHANOSENSITIVE_MONOATOMIC_CATION_CHANNEL_ACTIVITY
mechanosensitive monoatomic cation channel activity
Exact source: GO:0140135
